MT-ND2 (Homo sapiens): relations recorded in MSigDB transcription factor motif sets

MT-ND2 has its expression controlled by ESRRA; LEF1; NR6A1; POU2F1.